Organism: Danio rerio
Source: ZFIN single-gene phenotypes, by affected structure or process
Aspect: zebrafish anatomy

Genes whose perturbation gives this phenotype (1):
- myoc (myocilin): (absent) myoc<ucl2/ucl2> (AB) ZDB-PUB-210213-9

Phenotype: iris blood vessels
Blood vessels within the stroma of the iris.  The vessels cluster  and are more dense at the base of the stroma where the iris is thicker.
Identifier: ZFA:0005568
Parent terms: is a anatomical entity; is a blood vasculature; part of iris
